Organism: Homo sapiens
Source: miEAA, miRPathDB GO Biological process mature

microRNAs (2):
- hsa-miR-21-5p
- hsa-miR-96-5p

microRNA set: asymmetric neuroblast division
